Organism: Mus musculus (genes given as human orthologs)
Source: Harmonizome dataset MPO Gene-Phenotype Associations
Set type: phenotype
Association: gene-phenotype associations from phenotyping studies of knockout mice
Measurement: association by various assays depending on phenotype

Genes (519):
A1CF, AATF, ABCE1, ACACA, ACLY, ACTB, ACTR3, ACVR1, ADAMTS9, ADNP, AGO2, AHCTF1, ALAS1, ALG5, ALPG, AMD1, AMOT, ANAPC2, AP1G1, AP2M1, APC, APEX1, ARC, ARFGEF2, ARID1A,
ARPC3, ASH2L, ASIP, ATAD3A, ATOH8, ATP6V0C, ATR, AURKA, B3GALNT1, B3GNT5, BARD1, BECN1, BIRC5, BMP4, BMP5, BMPR1A, BMPR2, BPTF, BRCA1, BRCA2, BRK1, BSG, BTF3, BUB1, BUB1B,
BUB3, BYSL, CAMLG, CAPN2, CAPN5, CASP8AP2, CCDC174, CCNA2, CCNK, CCNT2, CCT3, CDAN1, CDC20, CDC25A, CDC42, CDC45, CDC7, CDC73, CDCA8, CDH1, CDK1, CDK11A, CDK2AP1, CDK8, CDX2,
CENPA, CENPE, CENPU, CHAF1A, CHCHD3, CHEK1, CHKA, CHMP4B, CHRD, CIAO3, CLNS1A, CNOT3, COPS2, COPS3, COPS5, COPS6, CPAP, CRIPT, CSE1L, CSNK2B, CTCF, CTDNEP1, CTNNA1, CTNNB1, CTTN,
CUL1, CUL3, CXXC1, CYFIP1, CYP17A1, DAB2, DAD1, DCAF1, DDAH1, DDX20, DGCR8, DHX29, DHX36, DHX9, DICER1, DIDO1, DLD, DMAP1, DMBT1, DNAJA3, DNAJC17, DPAGT1, DRAP1, DSC3, DSG2,
DSP, DTL, DYNC1H1, E4F1, ECT2, EEF1E1, EFNB2, EGFR, EIF2S2, EIF6, ELF5, ELL, EMG1, ENDOG, ENO1, EOMES, EPB41L5, ERCC2, ERCC3, ESCO2, ESPL1, ETS2, EVX1, EXT1, EXT2,
EZH2, FAF1, FASN, FBL, FBN1, FBXL5, FBXO5, FEN1, FERMT2, FGF4, FGFR1, FGFR2, FGL2, FH, FKTN, FLCN, FLII, FRS2, FXN, G2E3, GADD45GIP1, GAPDH, GATA4, GATA6, GCLC,
GDF3, GEMIN2, GGN, GINS1, GINS4, GJB3, GLI3, GLUL, GMNN, GNE, GNL3, GNPNAT1, GPI, GPX4, GRB2, GTF3C1, GUCY1B1, H2AZ1, HAND1, HDHD2, HGS, HIF1A, HINFP, HK2, HMGCR,
HNF1B, HNRNPC, HNRNPL, HSBP1, HSD17B12, HSP90B1, HSPA5, HSPD1, HTT, HYOU1, ILK, IMPDH2, INTS1, INTS6, IPO9, IPPK, ITGB1, KAT5, KAT8, KDM1A, KIF11, KIF22, KIT, KITLG, KLF5,
KMT2A, KMT2B, KMT5A, KNL1, KPNB1, LAMA1, LAMB1, LAMC1, LAMTOR1, LIAS, LIFR, LIG3, LIMS1, LIN9, LRP6, LRPPRC, LSM4, LTBP2, MACF1, MAD2L1, MAP1B, MAPK1, MAPK8IP1, MAX, MBD3,
MBTPS1, MCL1, MCM10, MCM4, MDM2, MDM4, MED1, MED12, MED21, MET, METAP2, MIS18A, MNAT1, MRC1, MST1R, MTAP, MTBP, MTCH2, MTOR, MYBL2, MYH9, MYL1, NANOG, NASP, NBN,
NCAPG2, NCDN, NCKAP1, NDEL1, NDUFAF7, NDUFV2, NELFB, NES, NF2, NFE2L1, NLE1, NMT1, NODAL, NR4A3, NR5A2, NR6A1, NRBP1, NRF1, NUP133, NUP214, NUP62, NUSAP1, ODC1, ODF2, PAFAH1B1,
PALB2, PARG, PAX3, PAX6, PAXIP1, PCNA, PCSK1, PCSK5, PCYT1A, PDCD10, PDCD2, PELO, PES1, PFAS, PFDN2, PFKFB3, PFN1, PGM3, PHB1, PHB2, PHF5A, PIK3C3, PIK3CB, PIKFYVE, PITPNB,
PKM, PKNOX1, PLA2G3, PLCB3, PLK1, PLK4, PLRG1, PMPCB, PNN, POFUT2, POLD1, POLE, POLG, POLG2, POMT2, POT1, POU2F1, POU5F1, PPHLN1, PPM1B, PPP1R10, PPP1R12A, PPP1R8, PPP2CA, PPP4C,
PPRC1, PRICKLE1, PRKRA, PRMT1, PRPF19, PSMC3, PSMC4, PSMD4, PSMD7, PSMG1, PTBP1, PTEN, PTK2, PTPMT1, PTPN11, QKI, RAC1, RACGAP1, RAD50, RAD51, RAD51B, RAD51C, RAE1, RAI1, RANGAP1,
RAPGEF1, RBBP6, RBBP8, RBM19, RBPJ, RBX1, REV3L, RFK, RFX1, RGS14, RGS4, RIC8A, RINT1, ROCK1, RPA1, RPL38, RPS19, RPSA, RPTOR, RYBP, S100A8, SALL4, SBDS, SCO2, SDHD,
SEC24D, SECISBP2, SERPINB5, SERPIND1, SETD1A, SETDB1, SF1, SF3A1, SF3B1, SIN3A, SKIC2, SKIL, SLC2A3, SLC34A2, SLC40A1, SMAD2, SMAD4, SMARCA4, SMARCA5, SMARCB1, SMARCC1, SMG1, SMN1, SNAI1, SNAP23,
SNRNP200, SOX2, SPINT2, SPOUT1, SRRT, SRSF1, SRSF2, SRSF3, SSB, SSRP1, STAT3, STIM1, STX4, STXBP3, SUDS3, SUPV3L1, SUZ12, TADA3, TAF10, TAF6, TAF8, TAL1, TARDBP, TBC1D14, TBP,
TBXT, TEAD4, TENM4, TERF1, TFAP2C, TGS1, THAP11, THOC1, THOC5, TIMELESS, TIMM23, TINF2, TJP2, TKT, TLN1, TLX2, TMED10, TNNT2, TOP1, TOP3A, TOPBP1, TPI1, TPM3, TPT1, TRAIP,
TRIM28, TRIM33, TRPM7, TRRAP, TSG101, TSHZ2, TSIX, TTYH1, TUBG1, TWNK, TXN, TXNRD1, TYR, UBA3, UBE2I, UBE2N, UBE2Q1, UBR3, UGCG, UGDH, UNC45B, UPF1, UROD, UROS, USP16,
USP5, USP7, VAV1, VCP, VEGFA, VEZT, VPS13D, VPS41, WDR1, WDR36, WEE1, XAB2, XRCC1, ZBTB17, ZFR, ZNF24, ZNF281, ZNF335, ZNF830

Gene list: embryonic lethality prior to organogenesis
death prior to the completion of embryo turning (Mus: E9-9.5) (Mammalian Phenotype Ontology, MP_0013292)
Link: http://www.informatics.jax.org/searches/Phat.cgi?id=MP:0013292
